Organism: Homo sapiens
Source: Enrichr library Virus-Host PPI P-HIPSTer 2020
Set type: human proteins that interact, or are predicted to interact, with a virus or viral protein
Resource: http://phipster.org/

Genes (125):
TRBC2, HSPA8, ERVK-10, FN1, F3, PML, PPIA, STMN4, CAND1, SH3RF1, ADRB2, ILK, FYN, CHRFAM7A, PPIF, HERV-K104, CUL1, TERF2, MPZL1, RPL35, UBD, EP300, YWHAH, VCAM1, GSK3B,
RANBP2, CSNK2A1, HDAC1, PKM, HSP90AA1, YWHAZ, YWHAB, ERVK-25, KIR3DL1, PPIG, SCAND3, ACTB, NPM1, HTT, PEG10, ERVK-11, CTNNB1, CPSF6, AHCY, ERVK-24, KPNA2, SRPK2, STAT1, TP53, CD8B,
HCK, YWHAG, STAT3, ACTA1, PHF1, ITGA4, PPIAL4D, ERVK-8, BAG3, ERVK-19, HLA-DRA, ASPRV1, CUL3, CRK, DDI2, HSPA5, ERVK-9, HLA-E, HDAC3, DDI1, SNRPD1, MYC, ERVK-18, EIF2AK2, CLIP2,
LIG4, NCK1, MPZL3, PSMB5, PPIC, HERVK_113, MDM2, KRABD2, NEBL, APP, SYNCRIP, KPNA5, PPIL6, PSIP1, PPIH, ARRB2, ERVK-6, GRB2, VSTM2B, BRCA1, PPID, CHRNA7, CDK2, B2M, ERVK-7,
PPIAL4A, SIRT1, SRC, IGSF3, ELAVL1, IGSF8, LYN, SUMO1, GIN1, YWHAE, PPIB, EGFR, DHX9, NKTR, ESR1, PPIE, HSP90AB1, UBC, VCP, ERVK-21, NYNRIN, YWHAQ, VAV1, HSPA4, SUMO2

Gene list: Human immunodeficiency virus 1 Gag-Pol (gene: gag-pol)
